Organism: Schizosaccharomyces pombe
Source: Gene Ontology annotations
Aspect: molecular function
Evidence codes: IBA biological aspect of ancestor; IDA direct assay; IEA electronic annotation; ISM sequence model

Genes annotated directly (5):
- SPOM_SPCC757.05C (peptidase family M20 protein involved in glutathione catabolism): enables, ISM
- wss1: enables, IBA
- wss2 (ubiquitin/metalloprotease fusion protein): enables, IDA PMID:27871365
- arx1 (ribosomal export complex protein Arx1): enables, ISM
- SPOM_SPAC607.06C: enables, ISM

Genes annotated directly: enables, IEA (5):
- ape2 (aminopeptidase Ape2)
- iph1
- lap2 (aminopeptidase Lap2)
- mde10 (ADAM family peptidase Mde10)
- oct1 (peptidase Oct1)

Further genes annotated to more specific terms (44):
ape4, atp23, cps1, csn5, cym1, dpe1, dpe2, dug1, erm1, erm2, fma1, fma2, fra1, icp55, mmp1, mmp2, oma1, qcr1, rce1, rpn11, sdd3, sst2, ste24, tif306, tif308,
ubp1, ubp11, ubp12, ubp15, ubp16, ubp2, ubp3, ubp4, ubp5, ubp6, ubp7, ubp8, ubp9, uch1, uch2, xpa1, yme1, ysp2, yta12

GO term: metallopeptidase activity
Catalysis of the hydrolysis of peptide bonds by a mechanism in which water acts as a nucleophile, one or two metal ions hold the water molecule in place, and charged amino acid side chains are ligands for the metal ions.
Identifier: GO:0008237
Parent terms: is a peptidase activity
Child terms with annotated genes: metalloendopeptidase activity (15); metalloexopeptidase activity (15); metal-dependent deubiquitinase activity (20)
